reverse cholesterol transport pathway
Homo sapiens, Rat Genome Database Pathway Ontology annotations

Reverse cholesterol transport (RCT) is the pathway by which cholesterol from extrahepatic cells/tissue is transported to the liver for excretion. The pathway may prevent the development of atherosclerosis by reducing the accumulation of cholesterol in the walls of arteries.

Identifier: PW:0000498
Parent terms: is a cholesterol transport pathway; part of lipoprotein metabolic pathway
Child terms with annotated genes: altered reverse cholesterol transport pathway (1)
Evidence codes: ISO sequence orthology; TAS traceable author statement

Genes annotated directly (10):
- ABCA1 (ATP binding cassette subfamily A member 1): TAS PMID:16258026
- APOA1 (apolipoprotein A1): TAS PMID:16258026
- CAV1 (caveolin 1): TAS PMID:16258026
- CAV2 (caveolin 2): TAS PMID:16258026
- CETP (cholesteryl ester transfer protein): TAS PMID:16258026
- CYP27A1 (cytochrome P450 family 27 subfamily A member 1): TAS PMID:16258026
- LCAT (lecithin-cholesterol acyltransferase): TAS PMID:16258026
- LIPC (lipase C, hepatic type): TAS PMID:16258026
- PLTP (phospholipid transfer protein): TAS PMID:16258026
- SCARB1 (scavenger receptor class B member 1): TAS PMID:16258026; ISO PMID:14592533
